Relations of Homo sapiens SNORD45A in curated interaction databases, through Pathway Commons

SNORD45A interacts with RNA18S5 (IntAct) [PMID 27184079].